# Lung V2 (HLCA)-ann Level 3-Rare

Organism: Homo sapiens
Source: Enrichr library Azimuth 2023
Set type: marker genes of a cell type
Resource: https://azimuth.hubmapconsortium.org/

Genes (9):
- ASCL3 (achaete-scute family bHLH transcription factor 3)
- ATP6V1A (ATPase H+ transporting V1 subunit A)
- CD24 (CD24 molecule)
- CLCNKB (chloride voltage-gated channel Kb)
- EPCAM (epithelial cell adhesion molecule)
- HEPACAM2 (HEPACAM family member 2)
- KRT7 (keratin 7)
- SEC11C (SEC11 homolog C, signal peptidase complex subunit)
- TMEM61 (transmembrane protein 61)
